Organism: Mus musculus
Source: Alliance of Genome Resources curated wild-type expression
Aspect: anatomical structure

Genes expressed here (13):
- Sparc (secreted acidic cysteine rich glycoprotein): (TS23, RNA in situ)
- Tcf21 (transcription factor 21): (TS23, RNA in situ)
- Ptch1 (patched 1): (TS27, RNA in situ)
- Sema5a (sema domain, seven thrombospondin repeats (type 1 and type 1-like), transmembrane domain (TM) and short cytoplasmic domain, (semaphorin) 5A): (TS23, RNA in situ)
- Tgfb2 (transforming growth factor, beta 2): (TS23, RNA in situ)
- Nebl (nebulette): (TS23, RNA in situ)
- Myh11 (myosin, heavy polypeptide 11, smooth muscle): (TS27, RNA in situ); (TS23, RNA in situ)
- Acta2 (actin alpha 2, smooth muscle, aorta): (TS27, immunohistochemistry) PMID:12399320
- Snai2 (snail family zinc finger 2): (TS23, RNA in situ)
- Col14a1 (collagen, type XIV, alpha 1): (TS23, RNA in situ)
- Pdlim3 (PDZ and LIM domain 3): (TS23, RNA in situ)
- Mfap4 (microfibrillar-associated protein 4): (TS23, RNA in situ)
- Myct1 (myc target 1): (TS23, RNA in situ)

Structure: ureteral smooth muscle layer smooth muscle component
Identifier: EMAPA:28814
Parent terms: part of ureteral smooth muscle layer
